Organism: Rattus norvegicus
Source: Alliance of Genome Resources disease annotations
Evidence codes: IEA electronic annotation

Associated genes (2):
- Acp5 (acid phosphatase 5, tartrate resistant): implicated via orthology, IEA based on ACP5 (Hsa)
- Prkg2 (protein kinase cGMP-dependent 2): implicated via orthology, IEA based on PRKG2 (Hsa)

Further genes annotated to more specific terms (9):
Magmas-ps1 Cfap410 Gpx4 Pcyt1a Fn1 Col2a1 Pam16 Plcb3 Trpv4

Disease: spondylometaphyseal dysplasia
An osteochondrodysplasia characterized by platyspondyly (flattened vertebrae) and marked hip and knee metaphyseal lesions.
Identifier: DOID:0112295
Synonyms: SMD; spondylometaphyseal dysplasia (Smd); spondylometaphyseal dysplasias
Parent terms: is a osteochondrodysplasia
Child terms with annotated genes: spondylometaphyseal dysplasia Kozlowski type (1); spondylometaphyseal dysplasia Algerian type (1); spondylometaphyseal dysplasia corner fracture type (1); spondylometaphyseal dysplasia Sedaghatian type (1); axial spondylometaphyseal dysplasia (1); spondylometaphyseal dysplasia with cone-rod dystrophy (1); spondylometaphyseal dysplasia with corneal dystrophy (1); spondylometaphyseal dysplasia Megarbane-Dagher-Melike type (2)
